electron transfer flavoprotein complex
Homo sapiens, Gene Ontology annotations

A protein complex facilitating the electron transfer from an acyl-CoA molecule to ubiquinone via its flavin adenine dinucleotide (FAD) cofactor. Usually contains an alpha and a beta subunit and the structural cofactor adenosine monophosphate (AMP). Part of a system that oxidizes an acyl-CoA molecule and reduces ubiquinone and other acceptors in the electron transport system.

Identifier: GO:0045251
Synonyms: ETF complex
Parent terms: is a protein-containing complex; part of cytoplasm
Aspect: cellular component
Evidence codes: IEA electronic annotation; IPI physical interaction

Genes annotated directly (2):
- ETFB (electron transfer flavoprotein subunit beta): part of, IPI PMID:8962055; IEA
- ETFA (electron transfer flavoprotein subunit alpha): part of, IPI PMID:8962055; IEA
